Organism: Homo sapiens
Source: miEAA, miRWalk GO mature

microRNAs (19):
hsa-miR-32-5p, hsa-miR-130b-3p, hsa-miR-19b-3p, hsa-miR-26b-5p, hsa-let-7a-5p, hsa-miR-335-5p, hsa-miR-21-5p, hsa-miR-7-5p, hsa-miR-375-3p, hsa-miR-374b-5p, hsa-miR-28-5p, hsa-miR-331-3p, hsa-miR-93-5p, hsa-miR-125b-5p, hsa-miR-1260b, hsa-miR-671-5p, hsa-miR-15a-5p, hsa-miR-124-3p, hsa-miR-92a-3p

microRNA set: GO0008140 camp response element binding protein binding
